Organism: Drosophila melanogaster
Source: Alliance of Genome Resources disease annotations
Evidence codes: IEA electronic annotation

Associated genes (1):
- RpS24 (Ribosomal protein S24): implicated via orthology, IEA based on RPS24 (Hsa)

Disease: Diamond-Blackfan anemia 3
A Diamond-Blackfan anemia that has material basis in heterozygous mutation in the RPS24 gene on chromosome 10q22.3.
Identifier: DOID:0111887
Synonyms: DBA3; RPS24-RELATED CONDITION; RPS24-related Diamond-Blackfan anemia
Parent terms: is a autosomal dominant disease; is a Diamond-Blackfan anemia
